Organism: Canis lupus familiaris
Source: Gene Ontology annotations
Aspect: biological process
Evidence codes: IEA electronic annotation

Genes annotated directly (1):
- BDH1 (3-hydroxybutyrate dehydrogenase 1): involved in, IEA

Further genes annotated to more specific terms (17):
CYP21A2, COQ9, COQ8A, PDSS1, PDSS2, COQ4, COQ2, SRD5A2, COQ6, COQ3, CYP11B1, HSD17B1, COQ5, TPI1, NDUFA9, COQ7, UBIAD1

GO term: ketone biosynthetic process
The chemical reactions and pathways resulting in the formation of ketones, a class of organic compounds that contain the carbonyl group, CO, and in which the carbonyl group is bonded only to carbon atoms. The general formula for a ketone is RCOR, where R and R are alkyl or aryl groups.
Identifier: GO:0042181
Synonyms: ketone anabolism; ketone biosynthesis; ketone formation; ketone synthesis
Parent terms: is a ketone metabolic process; is a small molecule biosynthetic process
Child terms with annotated genes: menaquinone biosynthetic process (1); methylglyoxal biosynthetic process (1); aldosterone biosynthetic process (1); cortisol biosynthetic process (1); vitamin K biosynthetic process (1); testosterone biosynthetic process (2); quinone biosynthetic process (12)
